Phenotype: increased circulating interleukin-9 level
Species: Mus musculus
Database: Mouse Genome Informatics, Mammalian Phenotype annotations of single-gene genotypes
Description: increase in the amount in the blood of a multifunctional cytokine secreted by primarily by activated TH2 cells that may play a role as a regulator of allergic inflammation, and has been shown to enhance the growth and differentiation of mast cells, and can act on a variety of other immune cells
Identifier: MP:0008629
Synonyms: increased circulating IL-9 level; increased circulating IL9 level; increased circulating P40 T-Cell Growth Factor level; increased circulating T-Cell Growth Factor P40 level
Parent terms: is a abnormal circulating interleukin-9 level; is a increased circulating interleukin level

Genes whose perturbation gives this phenotype (3):
- Ace2 (angiotensin converting enzyme 2): Ace2<em1(ACE2)Yowa>/Ace2<em1(ACE2)Yowa> PMID:32485164
- Colgalt2 (collagen beta(1-O)galactosyltransferase 2): Colgalt2<tm1.1Hwei>/Colgalt2<tm1.1Hwei> PMID:30355948
- Nlrp3 (NLR family, pyrin domain containing 3): Nlrp3<tm3.1Hhf>/Nlrp3<+> PMID:22558291
